# transmembrane monodehydroascorbate reductase activity

Organism: Gallus gallus
Source: Gene Ontology annotations
Aspect: molecular function
Evidence codes: IBA biological aspect of ancestor; IEA electronic annotation

Oxidation of monodehydroascorbate outside of a membrane coupled to the reduction of L-ascorbate to monodehydro-L-ascorbate radical on the inner side of a membrane. Electrons get transferred across the membrane during the reaction.

Genes annotated directly (2):
- CYBRD1 (cytochrome b reductase 1): enables, IEA
- CYB561 (cytochrome b561): enables, IBA; IEA

Identifier: GO:0140575
Parent terms: is a oxidoreductase activity
